Gene list: campylobacteriosis
Species: Homo sapiens
Database: Harmonizome dataset DISEASES Text-mining Gene-Disease Association Evidence Scores
Description: A primary bacterial infectious disease that results_in infection located_in intestine, has_material_basis_in Campylobacter jejuni, which is transmitted_by ingestion of contaminated food or water or transmitted_by contact with infected people or animals. The infection has_symptom diarrhea or has_symptom dysentery, has_symptom abdominal cramps and pain, and has_symptom fever. (Human Disease Ontology, DOID_13622)
Set type: disease
Association: gene-disease associations from automated text-mining of biomedical literature
Measurement: association by text-mining

Genes (51):
SUMF2 TMEM131 MRPS7 ALLC KCNH4 CLPP DENND2B ACKR5 TMEM245 CD79A FBN2 CXCL2 GALE F11R RAG2 NME4 NME3 BMP2K NDUFS2 UBA52 GGT2P NDUFS3 SCN4A ITGA2 PSENEN
MDH1 PI3 NME2 TLR5 H2AC20 H2AC19 H2AC18 TLR4 LEP ATP12A ATP4A GGT1 PPT1 CTSC CXCL8 HMGA2 FOLH1 CXCL1 OCLN OPRM1 PRRC2A NOD2 GNRH1 MYD88 IL17A
TLR9
